Organism: Xenopus laevis
Source: Gene Ontology annotations
Aspect: biological process
Evidence codes: IEA electronic annotation

Genes annotated directly (3):
- amd1.L (adenosylmethionine decarboxylase 1 L homeolog): acts upstream of or within, IEA
- amd1.S (adenosylmethionine decarboxylase 1 S homeolog): acts upstream of or within, IEA
- sms.L: acts upstream of or within, IEA

GO term: spermine biosynthetic process
The chemical reactions and pathways resulting in the formation of spermine, a polybasic amine found in human sperm, in ribosomes and in some viruses and involved in nucleic acid packaging.
Identifier: GO:0006597
Synonyms: spermine anabolism; spermine biosynthesis; spermine formation; spermine synthesis
Parent terms: is a polyamine biosynthetic process; is a spermine metabolic process
